# Roberts syndrome

Organism: Homo sapiens
Source: Enrichr library Rare Diseases AutoRIF ARCHS4 Predictions
Set type: genes associated with a disease
Resource: https://amp.pharm.mssm.edu/geneshot/

Genes (200):
HNRNPF, PFAS, NEMP1, CCNB1, XPO5, TICRR, KIFC1, TASOR2, MELK, SUPT16H, ARHGAP11A, POLE, EIF3B, HNRNPA3, LRPPRC, STIP1, CCNF, LMNB2, CEP55, RCC1, NUP210, KIF2C, EXO1, SRPK1, HNRNPA2B1,
MYBL2, XRCC5, KHSRP, HASPIN, ECT2, NCAPH, TFDP1, KIF23, TMPO, YBX1, RRM1, TOPBP1, ANAPC1, PA2G4, SERBP1, MCM7, PRRC2A, USP1, KPNB1, FANCI, MCM3, VARS1, DHX9, ESPL1, HNRNPUL1,
POLA1, TRIM28, KIF14, SKA3, CAD, CHAF1A, AHCY, SYNCRIP, CCT7, TOP2A, MCM5, IPO5, DHX37, MCM4, ASPM, ANLN, SMC4, LMNB1, MYBBP1A, RBM12, SPAG5, WDHD1, MKI67, NUP188, KIF22,
IARS1, ABCE1, RRM2, XPOT, U2AF2, CCT6A, GCN1, FOXM1, CDCA2, TCF19, HSPD1, HSPA9, PCNA, PLK4, SF3B3, TCOF1, TCF3, FEN1, TTK, RRP1B, KIF4A, INCENP, TRRAP, NCAPG2, NAA50,
BUB1B, CCT3, RFC3, PRPF8, HJURP, NOLC1, RFWD3, HNRNPU, IQGAP3, NUP153, NUSAP1, DHFR, IPO7, HNRNPAB, SMC2, DEPDC1, EIF4G1, NCAPD2, HEATR1, CCT4, TIMELESS, SMPD4, CDC20, GART, MTHFD1,
HNRNPD, MCM10, DDX21, CHD4, XPO1, PPM1G, SSRP1, HNRNPL, PAICS, PRC1, DEK, PTBP1, NOP14, RCC2, LARP1, CCNA2, CNOT1, CDC25A, HNRNPC, SNRNP200, CKAP5, KIF11, PARP1, NCAPD3, EIF3A,
CAPRIN1, XRCC6, SMC1A, RACGAP1, SFPQ, ALYREF, NSD2, KIF20A, ILF3, BUB1, PRPF19, TYMS, CTPS1, PLK1, PRKDC, NONO, SHCBP1, E2F1, NPM1, MCM2, EEF2, SMARCC1, NUP205, LIG1, PDCD11,
HCFC1, RAD54L, DHX15, ETF1, TSR1, G3BP1, UHRF1, RUMY4, HMMR, HDGF, NDC1, CCT5, CSE1L, CDC6, UBA2, HUWE1, POLD1, WDR5, CDCA5, SRSF1, ATAD2, NCAPG, TPX2, MDC1, DTL
